# adult behavior variant

Organism: Caenorhabditis elegans
Source: WormBase phenotype annotations

Activity characteristic of an adult worm is altered compared to control.

Genes whose perturbation gives this phenotype (1):
- unc-52 (Basement membrane proteoglycan;Basement membrane-specific heparan sulfate proteoglycan core protein;Ig-like domain-containing protein): (allele) WBPaper00001779; (allele) WBPaper00002086

Identifier: WBPhenotype:0000818
Parent terms: is a postembryonic behavior variant
